Gene list: PMC7737297-13059 2020 2188 MOESM7 ESM.xlsx-c Down-regulated Network genes-Symbol
Species: Homo sapiens
Database: Enrichr library Rummagene signatures
Study: PMC7737297
Set type: gene sets mined from supplementary tables of open-access papers
Resource: https://rummagene.com/

Labelled down (22):
- ACTG2 (actin gamma 2, smooth muscle)
- ADH5 (alcohol dehydrogenase 5 (class III), chi polypeptide)
- AGXT (alanine--glyoxylate aminotransferase)
- ALDH1A3 (aldehyde dehydrogenase 1 family member A3)
- ANXA3 (annexin A3)
- CAB39L (calcium binding protein 39 like)
- CYP1A1 (cytochrome P450 family 1 subfamily A member 1)
- DHCR24 (24-dehydrocholesterol reductase)
- DIS3 (DIS3 exosome endoribonuclease and 3'-5' exoribonuclease)
- ELP3 (elongator acetyltransferase complex subunit 3)
- ESD (esterase D)
- GAD2 (glutamate decarboxylase 2)
- GSTO1 (glutathione S-transferase omega 1)
- GSTO2 (glutathione S-transferase omega 2)
- HP (haptoglobin)
- HPR (haptoglobin-related protein)
- IDH1 (isocitrate dehydrogenase (NADP(+)) 1)
- LIPA (lipase A, lysosomal acid type)
- MGST1 (microsomal glutathione S-transferase 1)
- MRPS31 (mitochondrial ribosomal protein S31)
- PEBP4 (phosphatidylethanolamine binding protein 4)
- SYNM (synemin)
